Organism: Mus musculus
Source: miEAA, miRTarBase mature

microRNAs (9):
mmu-miR-5106, mmu-miR-381-3p, mmu-miR-1195, mmu-miR-3089-5p, mmu-miR-26a-5p, mmu-miR-539-3p, mmu-miR-1199-5p, mmu-miR-223-3p, mmu-miR-804

microRNA set: Kbtbd2
